GO term: vasculature development
Species: Bos taurus
Database: Gene Ontology annotations
Description: The process whose specific outcome is the progression of the vasculature over time, from its formation to the mature structure. The vasculature is an interconnected tubular multi-tissue structure that contains fluid that is actively transported around the organism.
Identifier: GO:0001944
Parent terms: is a system development; is a animal gross anatomical part developmental process; part of circulatory system development
Child terms with annotated genes: blood vessel development (168); lymph vessel development (12); vascular associated smooth muscle cell differentiation (9); lung vasculature development (5); retina vasculature development in camera-type eye (5); renal system vasculature development (13)
Aspect: biological process
Evidence codes: IEA electronic annotation; ISS sequence or structural similarity

Genes annotated directly (1):
- TCF21 (transcription factor 21): involved in, ISS

Genes annotated directly: involved in, IEA (6):
- BLOC1S6 (biogenesis of lysosomal organelles complex 1 subunit 6)
- BMPR2 (bone morphogenetic protein receptor type 2)
- EDN2 (endothelin 2)
- GP6 (glycoprotein VI platelet)
- STK11 (serine/threonine kinase 11)
- UNC13D (unc-13 homolog D)

Further genes annotated to more specific terms (174):
A0A3Q1ME67, ACKR3, ACTA2, ACVRL1, ADGRG1, ADIPOR2, AGGF1, AKT1, AMOT, AMOTL1, AMOTL2, ANG, ANGPT1, ANGPT2, APLN, BCAM, BMP4, C1GALT1, CALCRL, CCBE1, CCM2, CCM2L, CD34, CD93, CDH5,
CHRD, CLEC14A, COL18A1, COL1A1, CUL7, CYP1B1, DDIT3, DLL1, E2F7, E2F8, EDN1, EDNRA, EFEMP2, EFNB2, EGR1, EGR2, EHD4, EIF2AK3, EMCN, ENG, EPHA2, EPHB1, EPHB2, FGF2, FOXC2,
FOXF1, FOXH1, GATA2, GATA6, GDF2, GJA1, GJA5, GLMN, GNAI2, GPLD1, GPR15, GREM1, HAS2, HES1, HEY1, HOXA1, HOXA3, HOXA7, HOXB13, HPGD, HPSE, IGFBP7, ITGA5, ITGAV, ITGB1BP1,
ITGB8, JAG1, JMJD6, KDR, LAMA1, LDLR, LEP, LEPR, LGALS8, LOC512869, LOX, LOXL2, LRP2, LRP5, LYL1, MCAM, MED1, MEF2C, MEIS1, MEIS3, MESP1, MIA3, MMRN2, MYH9, MYLK,
MYOCD, NAXE, NDNF, NGFR, NKX3-1, NOG, NOTCH1, NOTCH2, NPPC, NR2F2, NRARP, NRCAM, NRP1, NRP2, NRXN1, NRXN3, NUCLEOLIN, OSR1, OTULIN, PANK2, PDCL3, PDGFA, PDGFRB, PECAM1, PGF,
PIK3R3, PKD1, PKNOX1, PLXND1, PRCP, PROK2, PROX1, PROX2, PTK2B, PTPN14, PTPRB, QKI, RAMP2, RAPGEF2, RASA1, RASIP1, RECK, ROBO2, RSPO3, S1PR1, SAT1, SCG2, SCN11A, SEMA3C, SEMA3E,
SERPINF2, SIRT1, SLC31A1, SMAD7, SOX17, SPRED1, SRF, STRA6, SVEP1, SYK, TBX2, TBX20, TEK, TGFB1, TGFBR2, THBS1, THY1, TIE1, TMED2, TMEM201, VEGFA, VEGFB, XBP1, YWHAZ
